Organism: Canis lupus familiaris
Source: Gene Ontology annotations
Aspect: biological process
Evidence codes: IBA biological aspect of ancestor; IEA electronic annotation

Genes annotated directly (1):
- TNFRSF14 (TNF receptor superfamily member 14): involved in, IBA; IEA

Genes annotated directly: involved in, IEA (11):
- LACC1 (laccase domain multifunctional purine nucleosidase 1)
- F2RL1 (F2R like trypsin receptor 1)
- WNT5A (Wnt family member 5A)
- FFAR2 (free fatty acid receptor 2)
- INAVA (innate immunity activator)
- SPHK2 (sphingosine kinase 2)
- KIT (KIT proto-oncogene, receptor tyrosine kinase)
- CLEC7A (C-type lectin domain containing 7A)
- A0A8I3MKX3
- HK1 (hexokinase 1)
- NOD2 (nucleotide binding oligomerization domain containing 2)

Further genes annotated to more specific terms (22):
B2M, CD226, CD74, DDX1, DDX21, DENND1B, DHX36, FZD5, IL18, IL18R1, IL1B, MALT1, MIF, NR4A3, PLCG2, PRKCZ, RSAD2, SECTM1, SEMA7A, SLAMF1, TBX21, TRAF2

GO term: positive regulation of cytokine production involved in immune response
Any process that activates or increases the frequency, rate, or extent of cytokine production that contributes to an immune response.
Identifier: GO:0002720
Parent terms: is a positive regulation of cytokine production; is a positive regulation of production of molecular mediator of immune response; is a regulation of cytokine production involved in immune response
Regulates: positively regulates cytokine production involved in immune response
Child terms with annotated genes: positive regulation of T cell cytokine production (13); positive regulation of natural killer cell cytokine production (1); positive regulation of dendritic cell cytokine production (5); positive regulation of myeloid leukocyte cytokine production involved in immune response (9)
